Relations of Homo sapiens COL16A1 in curated interaction databases, through Pathway Commons

COL16A1 interacts with COL4A1 (IntAct) [PMID 18804107]; COLGALT2 (BioGRID) [PMID 33961781]; GFAP (IntAct) [PMID 18804107]; H1-2 (IntAct/BioGRID) [PMID 30021884]; IPP (BioGRID) [PMID 33961781]; KLHL12 (BioGRID) [PMID 33961781]; NRAS (BioGRID) [PMID 30639242]; P4HA1 (BioGRID) [PMID 33961781]; PLOD1 (BioGRID) [PMID 33961781]; PLOD3 (BioGRID) [PMID 33961781]; PRNP (BioGRID) [PMID 36543142]; RIGI (BioGRID) [PMID 32513696]; TCOF1 (IntAct/BioGRID) [PMID 30021884]; TUBB8 (BioGRID) [PMID 33961781].